# Differentially expressing genes between YH02 clones and YH01 clones

Organism: Homo sapiens
Source: Enrichr library Enrichr Users Contributed Lists 2020
Set type: gene lists contributed by users
Resource: https://maayanlab.cloud/Enrichr

Genes (168):
ACAT2, ACSM2A, ACSM2B, ACTB, ALDH3A1, ALDH3B2, APIP, APOBR, AREG, BMP7, CA9, CADM1, CBR3, CCDC3, CCL22, CCNA1, CCND2, CD74, CDH6, CEACAM1, CEACAM21, CEACAM5, CEACAM6, CEACAM7, CNTN1,
COL12A1, COXFA4L2, CXADR, CXCL1, CXCL2, CXCL3, CXCL5, CXCL6, CYP1B1, CYP4B1, DDX3Y, DKK1, EGLN3, EIF1AX, EIF1AY, ENG, EREG, F2R, FADS1, FEZ1, FGF5, FST, GAL, GJC1, GLIPR1,
GPRC5A, GSTA1, GSTA2, GSTA3, GSTA5, GSTM1, GSTM5, GTF2E1, HMGCR, HMGCS1, HORMAD1, HPGD, HRCT1, IFI27, IFI27L1, IFI27L2, IFT46, IGFBP3, IGFBP7, IL1A, IL1B, IL1RN, IL20RB, IL33R, INSIG1,
ITGBL1, IVL, KCNMA1, KLHL5, KLK12, KRT10, KRT24, KRTAP6-1, KRTAP6-2, KRTAP6-3, LAIR1, LAIR2, LDOC1, LMO3, LRRN1, LYRM7, MAP2K1, MFAP5, MLLT11, MMP23B, MMP9, MRPL15, MSMB, MSMO1, MT-ND4,
MT1X, MT2A, MTRF1L, MUC21, NEXN, NLGN4X, NLGN4Y, NMI, NT5E, ODC1, OR10A4, OR1D2, OR1D4, OR1D5, OR2D2, OR52B4, OSM, PARP9, PEG10, PLIN2, PSCA, PSG1, PSG3, PSG4, PSG6,
PSG7, PSG8, PSG9, PTPRD, RAB3B, RBMS2, RDH10, RHCG, RPL17, S100A7, S100A7A, S100A7P3, SCGB1A1, SCNN1G, SCPEP1, SERPINB3, SERPINB4, SERPINB9, SLC25A33, SLC39A8, SLC44A5, SLITRK6, SNCA, SPINK7, SPRR3,
STEAP4, TAF9, TAS2R41, TFCP2L1, TFPI2, TGFB2, THNSL2, TMPRSS11E, TOR1AIP2, TRAF3IP3, TSPAN7, USP9Y, UTY, WNK1, XAF1, ZBTB35, ZRSR2, ZRSR2P1
